Set: PMC4060771-170289.f1.pdf-283-TCF7 TCF7
Species: Homo sapiens
Database: Enrichr library Rummagene transcription factors
Study: PMC4060771
Set type: gene sets mined from supplementary tables of open-access papers
Resource: https://rummagene.com/

Genes (50):
AHCY ASIC1 ASNS CD81 CDK4 COQ10A DPP7 DTD1 EFTUD2 ESYT1 FOXQ1 FTSJ1 G6PC3 GART GPN3 GRB10 GRPEL2 HSPA13 IPO5 JADE3 KLC2 KLHL11 LDHB LDLRAD3 MORN4
MTHFD2 NMT1 NOC3L NONO NSUN5 NSUN5P2 NT5C3B OGFOD1 POLD2 SIM2 SLC39A6 SMYD5 TEAD4 TEX10 TMEM185B TOMM34 TPD52L2 TSPYL2 TXNDC5 UNC119B UTP4 WDR74 XPO5 YARS1 ZNF473
